# ARRDC1

Organism: Homo sapiens
Source: Harmonizome dataset Pathway Commons Protein-Protein Interactions
Set type: interacting protein
Association: protein-protein associations from low-throughput or high-throughput protein-protein interaction data
Measurement: association by data aggregation

arrestin domain containing 1.  (NCBI Entrez Gene Database, 92714)

Genes (12):
- UBE2E3 (ubiquitin conjugating enzyme E2 E3)
- ARRB1 (arrestin beta 1)
- APP (amyloid beta precursor protein)
- PDCD6IP (programmed cell death 6 interacting protein)
- WWP1 (WW domain containing E3 ubiquitin protein ligase 1)
- UBE2E1 (ubiquitin conjugating enzyme E2 E1)
- UBC (ubiquitin C)
- TSG101 (tumor susceptibility 101)
- WWP2 (WW domain containing E3 ubiquitin protein ligase 2)
- NEDD4 (NEDD4 E3 ubiquitin protein ligase)
- ITCH (itchy E3 ubiquitin protein ligase)
- ADRB2 (adrenoceptor beta 2)

Link: http://www.ncbi.nlm.nih.gov/gene/92714
